DAPK1-calmodulin complex
Mus musculus, Gene Ontology annotations

A serine/threonine protein kinase complex involved in cell survival, apoptosis and autophagic cell death pathways. DAPK1 is activated by the dephosphorylation of a n-terminal serine and calcium-calmodulin binding.

Identifier: GO:1990722
Synonyms: death-associated protein kinase 1 - calmodulin complex
Parent terms: is a serine/threonine protein kinase complex
Aspect: cellular component
Evidence codes: IEA electronic annotation; ISO sequence orthology

Genes annotated directly (1):
- Dapk1 (death associated protein kinase 1): part of, IEA; ISO
